# LINC00092

Organism: Homo sapiens
Source: Enrichr library lncHUB lncRNA Co-Expression
Set type: genes whose expression correlates most with the named gene across public RNA-seq samples
Resource: https://amp.pharm.mssm.edu/lnchub/

Genes (100):
PBXIP1 RILPL1 ATP1A2 TXNL1 MT3 USP20 BRD3OS ATP6V0E2 TRMT9B GNG7 GRIN2C GRAMD2B ID3 DNAJB2 WSCD2 SPACA9 PPP2CB METRN NR2E1 MAPK4 DNAAF19 APBB1 ZDHHC15 ADORA1 SELENOV
NACC2 SLCO1C1 HEPN1 LGI1 DTNA MTCH1 TSC22D4 GPR37L1 FAM187A OTOS FOXE1 ZSCAN18 ELAC1 LYRM9 CST3 ID4 FAM229B SLC26A4 RGS6 NICN1 CERS1 JAM2 ZNF853 FEZ1 DENND2A
FAM167A SNTA1 TPO FAM107A C16orf46 RNF180 CHST10 MLC1 TUBB2B GDF1 BCAP29 CYRIA SNN RGMA SLC39A12 INAFM2 CLU C10orf105 ZFYVE21 FGF1 SMAD9 GSG1L SHISA4 HDHD2 PSD2
ENTREP1 SLC1A3 MATN2 STX12 SNURF DBX2 PPP2R2B DIO2 PLEKHB1 ZNF135 HEPACAM TMT1A FAM181A DCAKD MAGI2 SNRPN TEX26 ADIG ASPNAT ATP1B2 RFX4 IPCEF1 CTNNA2 BEX3 GFAP
